Transcription factor: DLX6 (distal-less homeobox 6)
Species: Homo sapiens
Database: ChEA3 tissue library, urinary
Content: genes co-expressed with the factor in samples of this tissue

Co-expressed genes (300):
GRID1, SLITRK3, YBX1, NR2E1, YBX1P1, CSTF2, ABCG4, ZKSCAN4, RNF103-CHMP3, MEIOSIN, CTB-52I2.4, SMAP1, RP11-651P23.4, RP11-364L4.1, TMPOP2, HNRNPF, BNIP3P1, UBA52P6, EIF4BP7, HOXB13, LSM12P1, SHISAL2B, BRPF1, HMGA1P8, EIF3EP1,
GRK6P1, SF3B2, RP11-618P17.4, AC022182.2, PAQR9, CCT6A2P, ENSAP2, RP11-7D5.2, RP11-325P15.2, ELL2P1, RP11-78H18.2, CTC-756D1.1, SLC25A5P5, GOLM2P1, RPS4XP3, CHCHD4P4, STK24P1, RP4-775C13.1, ISCA1P1, RPL24P4, EEF1A1P17, RP11-51O6.1, PFN1P11, HNRNPA3P6, RPL5P29,
AC013470.6, GPS2P1, SP3P, RP11-49K24.6, NUS1P1, RP11-746M1.8, PLEKHA3P1, RPS7P11, EEF1A1P16, RP11-574F21.3, RP11-585F1.8, PTGES3P1, EIF4A1P10, RPL35P5, NPM1P8, BTBD10P1, RPL17P51, RPS4XP10, AC005795.1, TMEM229A, RPL17P20, TMED10P1, RPS4XP17, DHX9P1, RPS23P7,
UBBP4, TCF20, RP11-147K6.2, NPM1P6, RPL7AP66, RP11-343B5.1, NUCKS1P1, RPL21P6, RPL7AP38, RPLP1P11, UBBP1, GOT2P2, H3-5, RP11-490K7.1, COX11P1, FAF1, RP11-129H15.4, RP11-126D17.1, RPL30P14, RP11-369G6.2, RP11-672L10.5, RP11-252I13.1, CTB-85P21.1, RPL10P1, ABCF2P1,
RP3-467N11.2, RPL36AP6, CBX3P4, RP11-386M24.4, RP11-110J1.2, MTRNR2L13, RP5-837J1.1, RP11-23F23.3, RP11-514O12.4, AC068137.13, AC006539.2, ENTR1P2, RPS15AP9, SUCLA2P3, AC005077.7, RPS7P6, EEF1A1P12, RP3-406A7.3, RPS4XP19, ACTG1P21, CDK8, AC108039.1, RP11-555H23.1, EEF1A1P7, EEF1A1P38,
RP11-567G24.1, TCP1P1, RP11-313E4.1, RP4-791C19.1, RP1-179P9.3, RP11-164H5.1, GLDCP1, UBBP3, POTEJ, RPL4P3, RP11-161H23.10, ARL6IP1P1, BRAFP1, RPS17P2, RP11-229A12.2, AC104076.2, RP3-417G15.1, CCT5P1, GOT2P3, EIF4BP6, TUBB8, HS6ST1P1, BTF3L4P3, RP11-329A14.2, RANP6,
USP8P1, AC009502.1, RP11-538P18.1, AC099535.4, EIF3LP2, CTD-2122P11.1, RP11-411B10.5, RIOK3P1, PFN1P1, PDIA3P1, AC009413.2, RPL7P5, RPL23AP37, AC111200.7, AC006445.6, VTI1BP1, RP11-295H24.3, RP11-676M6.1, PTMAP8, RP4-800M22.1, WASF4P, RPSAP28, RP6-29D12.3, BRD7P5, RP1-146I3.1,
RP4-580O19.2, CTD-2538A21.1, HNRNPA1P18, SEPTIN7P8, RP11-829H16.2, AC114755.4, ALDOAP2, RP11-166J22.1, PCNPP3, TIMCCP1, AC017079.3, RP11-385M4.2, RP11-467L13.4, PEBP1P2, RPS16P9, RP11-215P8.1, EEF1B2P6, RPL30P2, RP11-804H8.5, PTBP1P, RP11-542E6.3, PGAM1P2, RANP4, RP11-347H15.2, AC007238.1,
DPH3P1, RP11-241J12.3, RPS8P6, R3HDM2P2, CTA-714B7.4, EEF1A1P27, COP1P1, RBM8B, RP5-836E8.1, TUBB8P9, PRPF38AP1, FRG1GP, GAPDHP65, RP4-803A2.1, CTD-2061E19.1, HNRNPKP1, RP11-643G16.3, RNFT1P3, RPL5P8, VWA8P1, RP11-154D3.1, RP11-286H14.4, RAP1BP1, CHCHD3P3, PRR13P4,
VDAC1P10, POTEKP, RP11-204K16.1, RP11-123M21.2, EIF4A1P6, RP11-305L7.5, RP4-570O12.2, RP1-182O16.1, RPL29P24, UQCRFS1P1, HSP90AB3P, SLC25A5P8, RPL4P4, RP11-958J22.2, HMGB1P30, RPS3AP22, EEF1B2P2, RP11-106D4.3, MSNP1, RP1-136J15.5, RP6-218J18.2, CTBP2P7, RP11-471G13.2, RP11-438L7.3, EEF1GP3,
RANP3, SEPTIN7P7, RP11-265B8.5, RPL18P13, XXBAC-B444P24.10, CDV3P1, AC005534.6, EIF5P1, DNAJB1P1, RP11-32B5.1, THAP12P6, ACTBP11, RP11-956A19.1, RP3-514P16.1, AC091654.7, RP11-124D2.7, HNRNPA1P43, HNRNPA1P46, CTD-2643K12.1, RPL36AP21, AC079305.5, RP13-75G22.1, CTC-448F2.3, COX6CP16, HSPA1L,
RP11-666O2.5, NF1P12, H4C12, RPL19P14, PTP4A1P2, NPM1P43, RP11-641C17.1, RP11-529G21.3, ALDOAP1, RP11-524L6.2, CTC-512J14.7, NPM1P49, ST13P18, RP11-434I12.5, KRT8P18, CTB-95D12.1, HMGA1P6, RP11-543E8.2, AC079112.1, HSP90AA6P, ANP32BP1, MRPL2P1, KRT8P10, ATP5MC2P1, RP11-347C18.1
